glutamate secretion
Homo sapiens, Harmonizome dataset GO Biological Process Annotations 2015

The controlled release of glutamate by a cell. The glutamate is the most abundant excitatory neurotransmitter in the nervous system. (Gene Ontology, GO_0014047)

Link: http://amigo.geneontology.org/amigo/term/GO:0014047
Set type: biological process

Genes (24):
- PPFIA1 (PPFI scaffold protein A1)
- GIPC1 (GIPC PDZ domain containing family member 1)
- SLC38A2 (solute carrier family 38 member 2)
- SYT1 (synaptotagmin 1)
- NTRK2 (neurotrophic receptor tyrosine kinase 2)
- SNAP25 (synaptosome associated protein 25)
- MYO6 (myosin VI)
- GRM2 (glutamate metabotropic receptor 2)
- STXBP1 (syntaxin binding protein 1)
- PPFIA4 (PPFI scaffold protein A4)
- RIMS1 (regulating synaptic membrane exocytosis 1)
- SLC17A7 (solute carrier family 17 member 7)
- PPFIA2 (PPFI scaffold protein A2)
- GLS2 (glutaminase 2)
- TSPOAP1 (TSPO associated protein 1)
- APBA1 (amyloid beta precursor protein binding family A member 1)
- BDNF (brain derived neurotrophic factor)
- STX1A (syntaxin 1A)
- UNC13B (unc-13 homolog B)
- VAMP2 (vesicle associated membrane protein 2)
- GLS (glutaminase)
- RAB3A (RAB3A, member RAS oncogene family)
- PPFIA3 (PPFI scaffold protein A3)
- CPLX1 (complexin 1)
